Organism: Arabidopsis thaliana
Source: Gene Ontology annotations
Aspect: biological process
Evidence codes: IDA direct assay

Genes annotated directly (1):
- AT2G32040 (Major facilitator superfamily protein): involved in, IDA PMID:16162503

GO term: methotrexate transport
The directed movement of methotrexate, 4-amino-10-methylformic acid, into, out of or within a cell, or between cells, by means of some agent such as a transporter or pore. Methotrexate is a folic acid analogue and a potent competitive inhibitor of dihydrofolate reductase.
Identifier: GO:0051958
Parent terms: is a dicarboxylic acid transport; is a nitrogen compound transport
